Organism: Caenorhabditis elegans
Source: WormEnrichr library Phenotypes WormBase 2018
Set type: genes associated with a phenotype

Genes (29):
aps-2, bli-3, dpy-23, dpy-5, eff-1, efn-4, F56A11.14, fat-2, hgrs-1, hmp-1, hnd-1, let-381, mlt-10, moc-3, nhr-40, nob-1, pat-2, pigv-1, pop-1, pos-1, rsp-6, sand-1, spon-1, syd-9, tni-1,
tni-3, unc-27, Y48G8AL.15, Y65B4BL.6

Set: body morphology variant WBPhenotype:0000072
